neurodevelopmental disorder with microcephaly, cortical malformations, and spasticity
Rattus norvegicus, Rat Genome Database disease ontology annotations

An autosomal recessive intellectual developmental disorder characterized by developmental delay, microcephaly, impaired speech and ambulation, epilepsy, and cortical malformations, with a relatively wide spectrum of severity ranging from early death to intellectual disability with mild motor impairment, that has material basis in homozygous or compound heterozygous mutation in the TMX2 gene on chromosome 11q12.

Identifier: DOID:0070832
Synonyms: NEDMCMS; VANDERVORE-SCHOT SYNDROME
Parent terms: is a autosomal recessive intellectual developmental disorder; is a microcephaly; is a Muscle Spasticity
Evidence codes: ISO sequence orthology

Genes annotated directly (1):
- Tmx2 (thioredoxin-related transmembrane protein 2): ISO from OMIM
